Transcription factor: DMRT3 (doublesex and mab-3 related transcription factor 3)
Species: Homo sapiens
Database: ChEA3 tissue library, prostate
Content: genes co-expressed with the factor in samples of this tissue

Co-expressed genes (300):
CCKBR, GLDC, PYY, PRDM13, HOXC10, RP11-420K14.2, PLSCR5, SBK2, ATP6V1G3, ASPNAT, FOXI1, ASCL4, DMRT2, LRRC61, NKX2-4, ATP6V0A4, RARRES2P11, GPRC6A, PITX3, TPGS2, NKX2-5, SHISA7, FOXO1B, KIRREL2, SLC39A1,
UCHL1, TRNP1, RP11-420O16.2, PXMP2, GRB14, WDR18, RP5-831C21.1, MLNR, CDRT15P14, ATP6V1C2, KRAS, FMO1, CLRN3, ANP32E, LHX1, STK32A, PCDH8P1, FBN3, TOMM40, XXBAC-B444P24.10, HPCAL1, LMNB2, HOXC11, HDGF, RASGEF1A,
EIF5A, CTBP2P4, TMEFF1, RP11-451F20.1, BRINP2, RP11-420K14.3, FRMD7, AC255093.1, ATP6V1B1, ZNF280A, B4GALNT1, DNAAF5, KRTAP5-8, COCH, PLAAT1, TCF3, SLC4A2, TRIP13, NKX2-8, CTDNEP1, RP11-5P18.10, ENTREP3, OVOL3, PNMA2, IGFBPL1,
IQGAP3, TMT1B, GFY, TMUB1, BARHL2, RUMY3, PIP5K1A, ILF2, KNOP1P5, PRSS41, POLRMT, CH507-216K13.1, IQSEC2, DHX37, FANCA, PPM1G, NOC4L, RP11-187C18.4, DDX54, RP11-746P2.3, YBX2, SARS2, TAL2, MAG, LAPTM4B,
ZIC1, AC007325.2, SSX9P, RP4-765C7.2, AURKB, RHOF, ABRACL, PCDHB6, LRRC20, DDX43P3, CH507-236L23.2, CH507-338C24.2, G6PD, ZNF48, MCM5, QNG1, SOSTDC1, CHRNB1, HORMAD2, RFLNB, RP11-321E2.10, LY6K, NRM, ZBED10P, ACTG1,
RP1-186E20.1, TYMS, PLEKHG4, PEG10, DCAF15, ESPL1, FLII, DUS3L, CTBP2P6, MAGEC2, GRIN2D, RTN4R, ACTG1P11, ACTG1P2, CCND1, SLBP, PCDHA2, HNRNPUL1, BTG4, FAM50B, RP11-152F13.10, PNLIPRP2, CGB2, SRRM3, PFN1,
EMID1, PPY2P, CERS2, SLC25A1, TACC3, MRM1, ZNF74, STK31, FOXD1, APLN, OR1F1, NOB1, FGFR4, UBQLN4, SMARCD1, NKX2-1, ACTB, TRAF7, SLC75A1, THAP11, VIL1, ACTN4, AF277315.13, AC010091.1, LEUTX,
TNNI3, SF3B4, CILP2, ALDOA, GKN2, SLITRK6, KRT8P18, ADD2, AKR1E2, ABHD15, PKM, CTB-60B18.6, SLC25A21, DUX4L34, FANCG, TM6SF2, CPSF4, CABLES1, MAGEB2, CHMP1A, HMOX2, PDE4A, RBM42, UNG, PFDN2,
AMFR, EFHD2, PRTFDC1, SNRPA, CARM1, RP11-432M8.11, MYEOV, RP11-187C18.3, PPP4C, URB2, GKN1, CALB2, HMGA1, NUDT5, RPSAP71, ZNF729, AIFM3, NDUFB8, RRP1B, RANBP1, NELFB, GJB7, RAB34, GABRB2, KERA,
ANKRD63, RP11-432M8.17, WDR1, RAVER1, GUCY2D, MFSD6L, NT5C, ERAL1, SPDYC, DNPH1, SGCE, SBK3, PEPD, ATP1A3, RP13-16H11.9, STOML2, KCNQ3, AGPAT2, DAZAP2, ALDH3A2, PRSS33, RP11-561N12.5, CTAG1B, NAGS, SRXN1,
NECAB2, FAM167A, ALYREF, POLD1, NELFA, WDR62, GTF2H4, LRFN4, RP11-402P6.15, CKS1B, CA11, UHRF1, GAPDH, TFDP1, FDPS, SAMD1, ACAT2, BYSL, PRUNE1P1, AXL, POLE2, MTX1, OSGIN1, PSMB4, CCT7,
RPRD1A, ESYT1, BAX, MGAT5B, PPP1R14BP2, HNRNPCL3, CYP3A7, SMC1B, VN1R87P, HSPB1, RACGAP1, CGB3, CFL2, VAT1, HOXB9, RMI2, MEN1, CT83, SHKBP1, RP11-178C3.8, PLPPR3, HSPA2, GSK3A, SMYD5, LIG1
